Structure: SPC
Species: Caenorhabditis elegans
Database: WormBase anatomy annotations
Description: Neuron class of two male-specific spicule neuron type C.
Identifier: WBbt:0006861
Parent terms: is a motor neuron; is a spicule neuron; is a cholinergic neuron
Child terms with annotated genes: SPCR (13); SPCL (13)

Genes expressed here (1):
- ntr-2 (Nematocin receptor 2): uncertain, WBPaper00041684

Further genes annotated to more specific terms (12):
unc-7, unc-17, top-1, rig-6, egl-2, unc-103, mab-3, unc-38, unc-63, cysl-1, gar-3, cho-1
